ribonucleoside-diphosphate reductase complex
Caenorhabditis elegans, Gene Ontology annotations

An enzyme complex composed of 2-4 or more subunits, which usually contains nonheme iron and requires ATP for catalysis. Catalyzes the formation of 2'-deoxyribonucleoside diphosphate from ribonucleoside diphosphate, using either thioredoxin disulfide or glutaredoxin disulfide as an acceptor.

Identifier: GO:0005971
Synonyms: ribonucleotide reductase complex; RNR complex
Parent terms: is a oxidoreductase complex; part of cytosol
Aspect: cellular component
Evidence codes: IBA biological aspect of ancestor; IEA electronic annotation

Genes annotated directly (1):
- rnr-1 (Ribonucleoside-diphosphate reductase large subunit): part of, IBA; IEA
